Organism: Mus musculus
Source: Enrichr library MGI Mammalian Phenotype 2017
Set type: genes associated with a phenotype

Genes (9):
- Acvrl1 (activin A receptor, type II-like 1)
- Arap3 (ArfGAP with RhoGAP domain, ankyrin repeat and PH domain 3)
- Ccm2 (cerebral cavernous malformation 2)
- Cxcl12 (C-X-C motif chemokine ligand 12)
- Cxcr4 (C-X-C motif chemokine receptor 4)
- Erg (ETS transcription factor)
- Piezo1 (piezo-type mechanosensitive ion channel component 1)
- Tjp1 (tight junction protein 1)
- Tmem100 (transmembrane protein 100)

Set: MP:0009577 abnormal developmental vascular remodeling
